Organism: Homo sapiens
Source: ChEA3, ENCODE ChIP-seq library
Content: genes bound by the factor in one ENCODE ChIP-seq experiment

Putative targets (1896):
AAAS, AADAT, AANAT, AARS2, ABCA15P, ABCA17P, ABCA2, ABCC4, ABCD4, ABHD3, ABHD6, ABHD8, ABLIM3, ABR, ACAD8, ACAT1, ACBD6, ACBD7, ACCS, ACKR3, ACOT13, ACP2, ACSL1, ACTL8, ACTR3C,
ADAM17, ADAM22, ADAM32, ADAMTSL5, ADAP1, ADAR, ADCK5, ADD2, ADGRG6, ADORA2B, ADPRS, ADSL, ADSS2, AFF1, AFMID, AGAP2, AGAP2-AS1, AGFG1, AGO1, AGPS, AHCTF1, AHCYL1, AHI1, AHI1-DT, AIF1L,
AJUBA, AKAP1, AKR1B1, ALAD, ALAS1, ALCAM, ALDH3A2, ALDH5A1, ALG10, ALG13, ALG2, ALG5, ALKBH2, ALKBH4, ALKBH5, ALOXE3, ALPL, AMDHD1, AMFR, ANAPC2, ANK3, ANKFY1, ANKH, ANKIB1, ANKRD10,
ANKRD18DP, ANKRD2, ANKRD20A5P, ANKRD31, ANKRD36BP2, ANKRD44, ANKRD46, ANKRD52, ANKRD6, ANKRD63, ANKS6, ANO3, ANP32B, ANTKMT, ANTXR1, ANXA2P2, ANXA7, AP1S3, AP2A2, AP4B1, AP4E1, APBA3, APBB1, APBB1IP, APBB2,
API5, APOO, AQP3, AQR, ARAP2, ARF4, ARFGEF2, ARHGAP22, ARHGDIA, ARHGEF2, ARL2, ARL2-SNX15, ARL4A, ARL8B, ARMC10, ARMC5, ARPC3, ARSA, ARSK, ARV1, ASAP3, ASB6, ASB8, ASF1A, ASNSD1,
ATAD1, ATAD2B, ATG16L1, ATG16L2, ATL1, ATMIN, ATN1, ATOX1, ATP1A1, ATP5ME, ATP6V0B, ATP6V0D1, ATP6V1D, ATP6V1G2, ATP7A, ATP9B, ATXN3, ATXN7L1, AURKAIP1, AXIN1, AZI2, B3GALT4, B3GLCT, B3GNT7, B4GALNT1,
B4GALT1, B4GALT5, B4GALT6, BACE2, BAG1, BAHD1, BAK1, BARX2, BATF2, BBS5, BCAR3, BCAS4, BCAT2, BCL2L1, BCL2L13, BCL7C, BCR, BCRP2, BDH2, BECN1, BEND3, BICDL3P, BICRA, BIRC2, BLM,
BLOC1S2, BLTP3A, BMP1, BNIP1, BNIP3L, BOD1L1, BOLA3, BOLA3-DT, BOLL, BPGM, BRD7, BTBD1, BTBD17, BTBD18, BTBD6, BTC, C1GALT1, C1QBP, C1QL4, C1R, C1RL, C2CD3, C2CD4A, C2CD5, CAB39,
CAB39L, CABP1, CAD, CADM1, CALB2, CAMK2D, CAMK4, CAMLG, CAMTA2, CAPN1, CAPN5, CAPZA2, CARM1, CARS2, CASP10, CASP2, CASP3, CASP7, CASTOR3P, CATSPER2P1, CATSPERD, CATSPERG, CBLN2, CBR4, CC2D1B,
CCBE1, CCDC142, CCDC144A, CCDC149, CCDC59, CCDC6, CCDC63, CCDC69, CCDC7, CCDC83, CCDC88A, CCDC90B, CCPG1, CCT4, CCZ1, CCZ1B, CD1D, CD274, CD300A, CD38, CD63, CD80, CD82, CD8A, CDC123,
CDC14B, CDC37L1, CDC42BPG, CDC42SE1, CDC42SE2, CDC73, CDCA8, CDK17, CDKN2A, CDKN2AIP, CDKN2B-AS1, CDKN2C, CDS2, CEBPA, CEBPB, CELF1, CELF5, CENATAC, CENPF, CENPV, CEP104, CEP120, CEP135, CEP192, CEP20,
CEP57L1, CERCAM, CERKL, CES3, CETN4P, CFAP251, CFAP58, CFL1P1, CGB1, CHAC1, CHAC2, CHD1L, CHD9, CHGB, CHMP5, CHMP6, CHRNA7, CIAO3, CIB2, CIDEB, CILK1, CISD3, CLASP2, CLCF1, CLDN1,
CLDN6, CLGN, CLN5, CLOCK, CLSTN2, CLTB, CLU, CLUL1, CLYBL, CNIH1, CNNM3, CNNM4, CNOT10, CNOT7, CNPY2, CNR1, COA5, COCH, COG2, COG6, COG8, COIL, COL6A4P1, COL8A2, COMMD1,
COMMD2, COMMD8, COMTD1, COPG2, COQ10A, COQ10B, CORO1C, CORO2A, COX15, COX8C, CPE, CPEB3, CPNE3, CPNE4, CPSF1, CRACR2A, CRBN, CREB3L4, CREBBP, CREG2, CREM, CRIPT, CRK, CRLF3, CRTC3,
CRYBB2P1, CRYZ, CSK, CSNK1G2, CSPP1, CT45A6, CT62, CTDP1, CTNNA2, CTPS1, CTR9, CUL5, CUX1, CYB561D1, CYB5R4, CYP4V2, CYP51A1, CYP7B1, CYRIB, DAGLA, DAPK1, DBNDD1, DCLRE1B, DCTN1, DCUN1D4,
DDHD2, DDOST, DDX18, DDX19B, DDX20, DDX46, DDX47, DDX6, DECR1, DEF6, DEF8, DEFB123, DENND1B, DENND4B, DENND6B, DENR, DET1, DEXI, DFFB, DGAT1, DGAT2, DGKD, DHFR, DHRS13, DHRS4L1,
DHRS7, DHX34, DIAPH2, DIP2B, DIRC3, DMAC2, DNAJC11, DNAJC22, DNLZ, DNM1, DNMT3A, DNMT3B, DOC2GP, DOCK6, DOCK9, DOP1A, DPH7, DPP8, DPP9, DPY19L1, DRAM1, DRC2, DTD1, DTWD2, DUSP11,
DUSP12, DUSP18, DYNC2H1, DYNLL1, DYNLT2B, DYRK3, EARS2, ECD, ECE2, ECHDC2, ECI1, EDAR, EDN1, EEA1, EEF1A2, EEF1AKMT2, EEF2K, EFHD1, EHD1, EHD2, EHD3, EI24, EID2, EID2B, EIF1B,
EIF2B4, EIF2D, EIF3G, EIF4E2, EIF4EBP3, EIF5B, ELAPOR2, ELAVL4, ELOVL7, EMID1, EML1, EML3, EML5, EMP2, ENDOG, ENOSF1, ENOX1, ENPP4, ENTREP3, EP300, EP400, EPB41L2, EPRS1, ERCC6L2-AS1, ERGIC3,
ERLIN2, ERMN, ERMP1, ERO1A, ERP29, ESAM, ESYT2, ETHE1, ETS2, EVC, EXD1, EXD3, EXOG, EXOSC6, EXT1, EXT2, EXTL3, F2R, F5, FA2H, FABP5, FADS1, FAF2, FAM120A, FAM124A,
FAM131C, FAM133B, FAM149B1, FAM161B, FAM162A, FAM168A, FAM171A2, FAM171B, FAM193B, FAM199X, FAM225A, FAM225B, FAM3C, FAM43A, FAM50B, FAM53B, FAM66B, FAM66C, FAM78A, FAM8A1, FAN1, FANCI, FASN, FASTKD5, FBXL13,
FBXL17, FBXL8, FBXO34, FBXO4, FBXO42, FBXO43, FBXO6, FBXO7, FBXW5, FCHO2, FCSK, FDX1, FGD6, FGF9, FGFBP2, FGFR1, FHIP2A, FIBCD1, FIBP, FITM2, FKBP1A, FKBP1A-SDCBP2, FLNB, FLRT3, FLT3LG,
FMNL2, FNDC1, FNTB, FOXA3, FOXM1, FOXN2, FOXN3, FRA10AC1, FRG1, FRG1BP, FRMD4B, FRMPD1, FRS3, FSD1L, FTSJ3, FUCA1, FXN, FXR1, FXR2, FXYD7, FYN, FZD4, GAA, GAB1, GAB2,
GABPB2, GALNT11, GALNT14, GALNT16, GALNT4, GAMT, GAPVD1, GAS2, GATAD1, GCHFR, GDE1, GDF15, GDPD1, GEM, GEMIN4, GEMIN7, GFI1, GFM1, GGACT, GGNBP1, GGT7, GHITM, GJC3, GLB1L3, GLIPR1L2,
GLOD5, GLTP, GLUD2, GMFB, GMPS, GNAS, GNAS-AS1, GNPDA1, GNPDA2, GOLIM4, GOLPH3, GOSR1, GOT2, GPCPD1, GPER1, GPKOW, GPR156, GPR160, GPR176, GPRIN1, GPSM2, GRAMD1C, GREB1L, GRIK4, GRK2,
GRK4, GRPR, GRSF1, GSS, GSTA4, GSTM1, GSTP1, GSTZ1, GTF2E2, GTF2F1, GTF2H2C, GTF2H2C_2, GTF2I, GTPBP10, GTPBP4, GTSE1, GUCY1B2, GUCY2EP, GUK1, GUSBP1, GUSBP4, GXYLT2, GYG1, GYS1, H3C8,
H4C4, H4C5, HAAO, HACL1, HADHA, HADHB, HAPLN2, HAUS5, HAUS6, HAX1, HBQ1, HCG11, HCST, HDDC3, HEATR5A, HEBP2, HECTD2, HEG1, HERC3, HERC6, HEXIM2, HIBCH, HIC1, HIF1AN, HINT1,
HINT3, HLCS, HM13, HMGN3, HMSD, HMX2, HNRNPK, HNRNPLL, HNRNPUL1, HOMER3, HOOK2, HOXC10, HPD, HPS6, HS1BP3, HS3ST1, HS3ST3B1, HSBP1L1, HSD17B6, HSD3B7, HSPA2, HSPA4L, HSPH1, HTR1E, HTR7,
HTT-AS, HYAL3, HYCC2, HYKK, HYOU1, IBA57, IER2, IER3IP1, IFFO1, IFI27L2, IFI35, IFITM2, IFT38, IFT46, IFT70B, IFT74, IGBP1, IGSF9, IKZF3, IL12A, IL15RA, IL1RAP, IL6R, INKA2, INO80D,
INPP4A, INPP5D, INPP5E, INPP5F, INSIG2, INSYN2B, INTS1, IPO7, IPO9, IQGAP2, IRAG1-AS1, IRAK2, IRAK4, IRF1, IRF9, ISM1, ITFG1, ITGA1, ITGA10, ITGAV, ITGB3, ITM2C, ITPK1, ITPKC, ITPR2,
IVNS1ABP, IWS1, IZUMO4, JADE1, JAK1, JAK2, JDP2, KAT2B, KAT5, KAT6B, KCNH1, KCNJ11, KCNT1, KCNV1, KCTD12, KCTD17, KCTD18, KCTD19, KCTD6, KDELR1, KDM1A, KDM3B, KHK, KIAA0232, KIAA1328,
KIF18B, KIF20B, KIF21A, KIF9-AS1, KIFAP3, KIZ, KLC1, KLHDC2, KLHDC9, KLHL2, KLHL27, KLHL42, KMT2A, KMT2E, KMT2E-AS1, KREMEN2, KRI1, KRIT1, KRT17, KRTCAP2, LAMA3, LAMC3, LAMTOR1, LAMTOR5, LEF1,
LENG1, LIMA1, LIMK2, LIN7B, LIN7C, LIN9, LINC00235, LINC00240, LINC00466, LIX1, LMBR1L, LMBRD1, LMNB2, LMO1, LMTK2, LPAR1, LPAR2, LPGAT1, LPIN1, LRIF1, LRIG3, LRP2, LRP6, LRRC36, LRRC41,
LRRC42, LRRC4C, LRRC59, LRRC71, LRRC8C, LRRC8C-DT, LRRTM3, LRWD1, LSM11, LUC7L2, LXN, LY75, LY75-CD302, LYPLAL1, MACC1, MACF1, MAGEA8, MAGEB2, MALL, MAML2, MAP2, MAP3K15, MAP3K20, MAP3K5, MAP4K2,
MAP4K5, MAP6D1, MAPK1, MAPK14, MAPK1IP1L, MAPK8IP3, MAPKBP1, MAPT, MARCHF5, MARCHF7, MARCHF8, MARS1, MARVELD2, MAST1, MAT2B, MB, MBTPS1, MCF2L-AS1, MCFD2, MCIDAS, MCM3AP-AS1, MCM6, MDM2, MDP1, MEAF6,
MED12L, MED17, MED23, MED25, MED4, MELTF, MELTF-AS1, MEST, MESTIT1, METAP1, METTL2A, METTL2B, METTL5, METTL6, MFAP3L, MFSD11, MFSD2B, MGAT2, MICAL1, MICAL3, MICALL1, MIEN1, MIF4GD, MINDY2, MIPEP,
MIR100HG, MIR1260B, MIR1281, MIR130A, MIR1322, MIR138-1, MIR148A, MIR152, MIR155HG, MIR1915, MIR22, MIR2277, MIR22HG, MIR301B, MIR31HG, MIR330, MIR3648-1, MIR3939, MIR4322, MIR449C, MIR4515, MIR4521, MIR4697, MIR636, MIR663A,
MIS18BP1, MKNK2, MLLT11, MLNR, MMAA, MMP10, MND1, MNMIP1, MOB1B, MOB3A, MOB3B, MOGS, MORF4L2, MPPED2, MREG, MRGPRF, MRM1, MRPL16, MRPL17, MRPL20, MRPL23, MRPL34, MRPL38, MRPL39, MRPL55,
MRPL58, MRPS2, MRPS33, MRTFA, MS4A15, MSANTD4, MSL1, MSN, MT1DP, MTCH2, MTDH, MTERF1, MTG1, MTHFD1L, MTMR6, MTMR9, MTRF1L, MUS81, MYBL1, MYC, MYCBPAP, MYH10, MYH11, MYH7B, MYL12B,
MYO18A, MYO1D, MYO5A, MYO5B, MYSM1, MZT2A, N4BP2, N4BP3, NAA20, NAA40, NAA80, NAAA, NABP2, NADK2, NAE1, NAPB, NAT10, NBN, NBPF10, NCAPG2, NCBP2, NCEH1, NCKAP1, NCKIPSD, NCOA3,
NCOA4, NCOR1, NDC1, NDFIP1, NDRG1, NDUFA6, NDUFA7, NDUFA8, NDUFAB1, NDUFAF4, NDUFB10, NDUFB11, NDUFB3, NDUFB7, NDUFB9, NDUFV1, NECAP2, NEDD4, NEK5, NEK7, NEURL3, NEXMIF, NFATC2, NFKBIA, NFKBIL1,
NFS1, NFU1, NHEJ1, NHLRC1, NID1, NIP7, NIPAL3, NIPSNAP2, NKIRAS1, NLE1, NLRX1, NME1-NME2, NMT2, NMU, NMUR1, NOB1, NOC3L, NOCT, NOD1, NOL11, NOL7, NOL9, NOM1, NOP10, NOXA1,
NPPC, NPY1R, NQO2, NR1D2, NR2C1, NR4A3, NRBP1, NRCAM, NRF1, NRG2, NSG2, NSMAF, NSMCE1, NSMCE2, NSMCE4A, NTAN1, NTHL1, NTRK2, NUCB1, NUDT17, NUMB, NUP43, NUP50, NUS1, NXN,
NXPH3, OAF, OAZ1, OCRL, ODAD1, ODAD3, OGFRL1, OMA1, OR2L13, OS9, OSBPL3, OSBPL7, OSGEPL1, OTUD3, OTUD7B, OVCA2, OXR1, OXTR, P2RX4, P4HA1, P4HA3, P4HTM, PABPC4, PACC1, PAFAH2,
PAH, PAICS, PAIP2, PAK6, PALM3, PALS2, PANK2, PARL, PARM1, PARP1, PARP14, PARP3, PBLD, PCCB, PCDHB10, PCDHGA11, PCDHGA12, PCDHGA4, PCDHGA9, PCDHGB2, PCDHGB7, PCDHGC3, PCGF5, PCNA, PCNX1,
PCP4, PDCD11, PDCD5, PDCL3, PDE4A, PDGFD, PDGFRL, PDIA3, PDLIM1, PDLIM2, PDRG1, PDS5A, PDS5B, PDSS2, PDZD9, PEBP1, PEG10, PELI1, PELI2, PES1, PEX1, PFDN4, PFKFB2, PGAM1, PGD,
PGM2, PHAX, PHC3, PHF24, PHF7, PHKB, PHLDA1, PHTF2, PIERCE2, PIGC, PIGF, PIGH, PIGO, PIGU, PIN1, PINK1, PIP5K1C, PIR, PKD2L2, PKIG, PKN1, PKN2, PKN3, PKNOX2, PLCB3,
PLEKHJ1, PLPP6, PLXNB3, PMPCB, PNPLA4, POFUT1, POGLUT3, POLM, POLR1F, POLR2C, POLR2D, POLR2H, POLR2J3, POLR2J4, POLR3A, POLR3B, POLR3E, POM121, POMT2, PON3, POU2F1, POU5F2, PPA2, PPARD, PPAT,
PPCS, PPIF, PPIH, PPIL6, PPM1F, PPM1N, PPOX, PPP1CA, PPP1CB, PPP1R14A, PPP1R37, PPP1R3A, PPP1R7, PPP2CB, PPP4R3B, PPP6C, PPT1, PRAME, PRCD, PRDM1, PRDM4, PRDX5, PRELID1, PREP, PRKAA1,
PRKAB2, PRKAG1, PRKCG, PRKCQ, PRPF18, PRPF40B, PRPF6, PRR14, PRR16, PRR7, PRRC2C, PRSS21, PRSS30P, PRSS50, PSMB4, PSMB7, PSMC3IP, PSMD11, PSMD6, PTBP3, PTGER1, PTGR2, PTGS2, PTK2, PTP4A2,
PTPN18, PTPN9, PTPRE, PTPRK, PTPRM, PTPRU, PUDP, PUS7L, PXDC1, PXK, PXMP2, PXN, PXYLP1, QDPR, QRFP, QSER1, R3HCC1, RAB11A, RAB12, RAB14, RAB1A, RAB24, RAB2B, RAB31, RAB3IP,
RAB6A, RABGGTA, RAD21-AS1, RAD51D, RADIL, RAI14, RALGAPA1, RANBP9, RANGAP1, RAP1GAP2, RAPGEF3, RAPGEF5, RARS1, RASGEF1C, RASGRP1, RAX, RBBP6, RBM10, RBM15B, RBM17, RBM19, RBM34, RBM45, RBM47, RBM48,
RBPJ, RBPJL, RCAN2, RCC2, RDX, REEP3, REEP5, RELT, REPS1, RERE, RERG, RETREG2, RFC2, RFK, RFXAP, RGMB, RGPD8, RGS7BP, RGS9, RHOB, RHOBTB3, RHOC, RHOT1, RHOT2, RIMS1,
RINT1, RIOX2, RMDN1, RNASEH2A, RNASEH2B, RND3, RNF123, RNF141, RNF144A, RNF146, RNF150, RNF214, RNF216, RNF216P1, RNF224, RNF38, RNF39, RNF43, RNF6, RNF7, RNLS, ROM1, ROMO1, ROR1, ROR2,
RP9, RP9P, RPGR, RPIA, RPL10A, RPL11, RPL15, RPL26, RPL26L1, RPL3, RPL36, RPL36A, RPL36A-HNRNPH2, RPL38, RPL39L, RPL5, RPLP0, RPP14, RPP40, RPRM, RPS15, RPS20, RPS28, RPS3A, RPS4X,
RRP1, RRS1, RSAD1, RSBN1L, RSF1, RSL24D1, RTN3, RTN4R, RUBCN, RUFY2, RUFY4, RWDD3, RWDD4, S1PR2, S1PR4, SAAL1, SACK1D, SAE1, SAMD10, SAMD8, SAMHD1, SANBR, SARAF, SCAF11, SCAF8,
SCAMP1, SCAP, SCARA5, SCARNA2, SCD5, SCG2, SCN2A, SCN3A, SCNN1G, SCO1, SCO2, SCRN2, SDC1, SDHAP3, SDHD, SEC14L1, SEC22C, SEC24D, SEC62, SECISBP2L, SELENOT, SELL, SELPLG, SEMA3G, SEPTIN2,
SERGEF, SERPINB9, SERTAD2, SF3A3, SFI1, SGCE, SGPL1, SGSM3, SGTA, SH3BGRL3, SH3GL1, SH3GLB1, SH3PXD2A, SH3RF1, SHOC2, SIPA1, SIRT3, SIRT4, SKIL, SLAIN2, SLC11A2, SLC13A5, SLC14A2, SLC16A1, SLC16A14,
SLC16A9, SLC17A9, SLC19A1, SLC19A2, SLC25A15, SLC25A22, SLC25A37, SLC25A38, SLC25A4, SLC25A44, SLC25A48, SLC25A5-AS1, SLC25A51, SLC27A2, SLC29A3, SLC2A5, SLC2A8, SLC30A5, SLC31A2, SLC35B1, SLC35B2, SLC35B4, SLC36A1, SLC37A3, SLC37A4,
SLC39A1, SLC39A6, SLC48A1, SLC50A1, SLC60A2, SLC61A1, SLC66A3, SLC9A5, SLC9A8, SMAGP, SMARCC2, SMARCD1, SMCP, SMPD2, SMYD3, SNAI3-AS1, SNAPC5, SNAPIN, SNAR-G1, SNAR-H, SNHG11, SNHG12, SNHG20, SNHG7, SNORA17A,
SNORD1C, SNORD32A, SNRNP40, SNRPD1, SNRPE, SNRPF, SNX10, SNX13, SNX17, SNX19, SNX2, SOAT1, SOCS2, SOCS4, SORL1, SOS1, SPAST, SPATA20, SPATA2L, SPATS2, SPECC1, SPEF1, SPEF2, SPG11, SPINK2,
SPOCD1, SPOCK1, SPOPL, SPPL3, SPR, SPRYD7, SREBF2, SREK1IP1, SRGAP3, SRM, SRP9, SRRM3, SRRT, SRSF10, SRSF3, SRSF4, SRSF9, SRXN1, SSBP1, SSBP4, SSNA1, ST3GAL5, ST6GALNAC2, STAG1, STAG2,
STAM2, STAMBPL1, STARD10, STARD3NL, STARD7, STAU2, STEAP1, STEAP1B, STEAP2, STIM2, STIP1, STK4, STOML1, STXBP2, STXBP3, STYK1, SUFU, SUGT1P3, SULF2, SUMF2, SUPT3H, SV2B, SVIL, SVIP, SYCE3,
SYN1, SYN3, SYNE2, SYNM, SYNRG, SYS1, SYTL2, TAB1, TADA2B, TAF12, TAF1B, TAF1C, TAFA2, TALDO1, TAMM41, TATDN1, TBC1D10B, TBC1D14, TBC1D25, TBC1D2B, TBC1D4, TBC1D9B, TBCA, TBL2, TBPL1,
TBX1, TBX21, TCL1A, TCN2, TCTN3, TDRD7, TDRKH, TEN1, TEN1-CDK3, TESK2, TEX22, TEX261, TFAM, TFIP11, TGFBI, TGM2, TGS1, THAP2, THAP3, THAP8, THOC2, THOC5, THUMPD1, THYN1, TIAM1,
TICAM1, TIGD1, TIGD4, TIMCC, TIMM8B, TIMP2, TIPARP-AS1, TIPRL, TK1, TLCD1, TLCD4-RWDD3, TLCD5, TLE3, TLL2, TLR10, TLR6, TM2D3, TM7SF3, TMBIM1, TMBIM4, TMC4, TMC7, TMCO6, TMED3, TMED8,
TMEM106A, TMEM106C, TMEM11, TMEM116, TMEM117, TMEM120A, TMEM128, TMEM131L, TMEM134, TMEM145, TMEM150A, TMEM164, TMEM179B, TMEM18, TMEM184A, TMEM219, TMEM221, TMEM223, TMEM242, TMEM255B, TMEM272, TMEM35B, TMEM41A, TMEM41B, TMEM44,
TMEM52, TMEM65, TMEM68, TMOD4, TMPRSS12, TMSB10, TMTC4, TMX4, TNFRSF10B, TNFRSF11A, TNFRSF12A, TNFRSF14, TNFRSF21, TNR, TOM1L1, TOMM20L, TOMM22, TOMM6, TOMM7, TOR2A, TOX4, TP53, TP53I11, TPD52L1, TPGS2,
TPH2, TPPP3, TPST1, TRA2B, TRAF1, TRAF4, TRAF6, TRAM1, TRAPPC11, TRAPPC5, TRIB3, TRIM14, TRIM59, TRIM61, TRMT2A, TRPC4AP, TSFM, TSLIG3C, TSNAXIP1, TSPAN6, TSSK3, TST, TTC13, TTC33, TTC5,
TTC7B, TTLL1, TTLL4, TTPAL, TTYH1, TUBA4A, TUBB2A, TUBB4A, TUBBP5, TUBG1, TUBGCP5, TUFM, TWF2, TWSG1, TXNRD1, TYRO3, TYSND1, U2AF1, UACA, UBA6, UBA6-DT, UBAC1, UBASH3B, UBE2L6, UBE2O,
UBE2Z, UBE3A, UBE3D, UBFD1, UBL7, UBOX5, UBR2, UBR7, UBXN4, UCK2, ULK2, ULK3, UNC50, UNC5B, UNC79, UQCRC1, USP15, USP2, USP25, USP4, USP42, USP53, USPL1, UTP23, UTP25,
UTP6, VIRMA, VPS13C, VPS13D, VPS18, VPS36, VPS37A, VPS37D, VPS4A, VPS8, VRK2, WASHC5, WDFY2, WDHD1, WDR18, WDR33, WDR41, WDR5B, WDR70, WFDC10A, WIF1, WIPF2, WNK1, WRAP73, WRNIP1,
WWC3, XPR1, XTBD1, XYLB, YDJC, YKT6, YLPM1, YME1L1, YTHDF2, ZBBX, ZBED3, ZBTB33, ZBTB39, ZBTB45, ZC3H10, ZC3H12D, ZC3H13, ZC3H14, ZC3H6, ZC3H7A, ZC3H7B, ZC4H2, ZCCHC3, ZCCHC4, ZCCHC8,
ZDHHC1, ZDHHC18, ZDHHC5, ZFAND4, ZFC3H1, ZFP36L1, ZFP64, ZFYVE19, ZMIZ1, ZMYND12, ZNF114, ZNF140, ZNF180, ZNF205-AS1, ZNF212, ZNF219, ZNF22, ZNF221, ZNF25, ZNF256, ZNF260, ZNF266, ZNF268, ZNF280C, ZNF282,
ZNF292, ZNF3, ZNF326, ZNF337, ZNF34, ZNF341, ZNF346, ZNF354A, ZNF362, ZNF384, ZNF385A, ZNF398, ZNF417, ZNF425, ZNF502, ZNF525, ZNF554, ZNF555, ZNF568, ZNF589, ZNF593, ZNF594, ZNF607, ZNF611, ZNF621,
ZNF638, ZNF641, ZNF646, ZNF674, ZNF691, ZNF697, ZNF701, ZNF746, ZNF761, ZNF765, ZNF767P, ZNF772, ZNF783, ZNF785, ZNF786, ZNF814, ZNF815P, ZNHIT6, ZRANB2, ZSCAN12, ZSCAN21

Experiment (factor, cell type, genome): CTCF GM12875 HG19
